# protein tyrosine kinase activity (GO:0004713)

Organism: Caenorhabditis elegans
Source: WormEnrichr library Coexpression Predicted GO Molecular Function 2018
Set type: genes predicted for the term from their co-expression with genes already linked to it

Genes (190):
abt-1, abt-2, abt-5, acdh-8, acl-13, anp-1, ant-1.3, ant-1.4, B0207.7, B0218.5, B0524.2, ben-1, best-11, best-12, best-25, best-26, best-6, C03C10.2, C05C12.1, C06A8.6, C08F8.6, C09B9.85, C09D4.3, C10G11.8, C14A4.13,
C14C10.1, C18H7.4, C25A8.5, C26E6.1, C27A7.5, C27D6.11, C27D8.1, C28A5.6, C33F10.12, C34B2.3, C35E7.10, C49C8.1, C50F4.10, C50H2.7, C52E4.7, C55B7.10, C55C3.4, C55C3.8, C56A3.8, C56G2.5, catp-4, cbs-2, cdc-25.4, clp-3, clp-6,
cpb-2, cyn-2, cysl-4, D2024.1, D2045.5, dhhc-12, elo-7, elo-8, F21F3.2, F22B3.8, F23C8.7, F23C8.8, F25F2.1, F26A1.3, F26A1.4, F26E4.5, F32B4.2, F33D11.7, F35C11.3, F36H12.9, F37A4.5, F38E1.3, F41G3.5, F53A2.11, F53C3.1,
F57B9.8, F59A3.8, F59A6.4, fer-1, fog-3, frk-1, fut-5, glna-3, gskl-2, H05L14.1, hasp-2, hecw-1, his-70, htas-1, K06H7.8, K07A3.3, K09B11.5, K09E4.1, K11C4.1, kin-14, kin-21, kin-24, kin-26, kin-5, klp-17,
kmo-2, M05D6.1, M7.7, marc-1, marc-2, mctp-1, mib-1, mps-3, nape-2, nkb-2, nte-2, obr-2, paf-1, pck-3, R05H5.4, R10D12.10, R11E3.1, R13H9.6, rnh-1.1, scrm-5, scrm-6, scrm-7, scrm-8, spe-10, spe-21,
spe-4, spe-41, spe-44, spe-55, spe-6, spe-8, ssp-19, sulp-6, T05A7.6, T05C12.1, T05F1.8, T06C10.3, T09B4.7, T11F8.4, T15B12.2, T19D12.5, T21G5.1, T25B9.4, T25B9.5, tag-191, tag-314, tag-344, ttbk-2.1, ttbk-2.2, ttbk-8.1,
ttbk-8.2, twk-37, ubc-24, uggt-2, W01B6.5, W02B12.12, W03A5.1, W03G9.5, W06F12.3, wht-4, wht-5, wht-6, wht-8, Y106G6D.4, Y106G6E.1, Y116A8C.24, Y38H8A.4, Y39G8C.2, Y43C5B.2, Y44A6D.5, Y47G6A.13, Y52D5A.2, Y65B4A.9, Y69E1A.3, Y69F12A.1,
Y71F9AL.2, Y71G12B.27, Y73B6A.1, Y92H12A.2, ZC581.2, ZC581.7, ZK177.2, ZK354.2, ZK354.6, ZK507.1, ZK507.3, ZK622.1, ZK666.8, ZK945.8, ZK970.8
